# NAD transmembrane transporter activity

Organism: Dictyostelium discoideum
Source: Gene Ontology annotations
Aspect: molecular function
Evidence codes: IBA biological aspect of ancestor

Enables the transfer of NAD from one side of a membrane to the other.

Genes annotated directly (2):
- mcfQ (mitochondrial substrate carrier family protein): enables, IBA
- mcfW (mitochondrial substrate carrier family protein): enables, IBA

Identifier: GO:0051724
Synonyms: NAD (oxidized) transporter activity; NAD (reduced) transporter activity; NAD+ transporter activity; NADH transporter activity; nicotinamide adenine dinucleotide transmembrane transporter activity; oxidized NAD transporter activity
Parent terms: is a adenine nucleotide transmembrane transporter activity
